PTBP1 (polypyrimidine tract binding protein 1) (part 2 of 2)
Homo sapiens, TFLink, small- and large-scale evidence

Targets, continued:
TYMS PRPF6 ATP2C1 SIDT2 LRRC25 POLR2C ANKRD36B ARMC8 SLFN11 KCNQ2 TFB1M UTP14A XRRA1 RPS23 SNRPG TCP11L2 PTPN4 EPB41L3 AVP GPR158 LRRC27 GABBR2 TSSK3 KISS1R TTLL5
NAALAD2 KIFBP RPUSD1 STXBP2 ZNF582 UBFD1 CUL4A ZNF385A TMEM131L ZDHHC12 MANEAL ZNF554 SLC35A3 FSIP1 USP40 SLC25A53 ZNF570 MORF4L1 COX4I2 IQCN EXOSC3 PALB2 NDUFAF5 IDH3B GDF15
SHARPIN GRB7 JSRP1 CCDC91 SLC71A1 ZFP69 COG5 HIRIP3 G2E3 SDC3 HIC1 BCKDHA CCL20 URGCP OSGEP WASHC2C R3HDM4 RNF185 BLCAP DTD2 TRABD2A IL12A PDE4C MRM1 RAD18
FLVCR2 NOSIP RPRM TATDN3 PTPDC1 CENATAC CLIP1 TAS1R3 RNF130 MIF TGFBR2 PPP6C SRXN1 ATF7 CPA1 KMT2A PPP1R3F CSNK1E RAC2 ATG12 LLPH CFL1 TPM3 SMIM10L1 PLOD1
SCLT1 ANKRD2 TMBIM6 KATNB1 SDC2 TMCO4 SCYL1 KLHL23 LIMK2 ZNF280D ANP32B REX1BD SAMD11 COMP CCNE2 GLOD4 APC IMPA1 GTF2H4 DOCK6 RGS19 CFAP119 SOS1 PRKAG1 FOXD1
FTCD GJB1 IL4R KLHL28 TULP4 CRB2 ENPP3 VANGL1 DNAAF11 JMJD4 DBNDD1 DHX40 AGAP1 THBS2 TARS3 VAC14 REPS1 PRXL2B G3BP1 LRRC23 ZNFX1 DNPH1 ACVR2A HMGN4 LSM14A
DEF6 POC1B LILRB4 NCOA3 ZNF311 TMEM234 PABPC1 H1-2 ACACA PRMT6 NME4 UBE2D2 PBX3 ZNF687 ARHGAP25 UBE2S FSTL3 SLC25A39 NFKBIZ TEX48 ZNF345 PAFAH2 NUDT9 POLE4 MERTK
FGFR4 HEXD ELP1 NDRG3 WASHC3 ADGRB3 ZNF76 HOXC10 TNFSF13 CACUL1 VPS26C S1PR4 RAI14 ZNF300 ZNF394 JAG1 BOD1L1 MYCN H2AC25 KANK1 DNAJC27 KLF3 POLH VCF2 CHAF1A
CAPN12 RNASE4 STAU1 CIT COQ4 NKX2-1 NHSL3 WDR70 CAMK2B TVP23C HEXA IGSF9 TUFM PPFIA2 RNH1 TFG PASK TRMU TRAPPC5 ZNF66 ROM1 SYDE2 TFPT ATOX1 MDS2
GALR3 GSE1 IER2 CCN5 PLPPR3 MYH14 TMEM9 VPS26B SRRM3 PGF COPS6 MICU2 NIBAN3 NAE1 MAP1LC3B KIF1B CHD9 DDX46 FAM234B PLCXD1 ARL2-SNX15 TBCD AGK TMEM63A GABBR1
LTO1 RPRD2 ARID2 RORA FBLN2 H2AC21 TAF8 ERMP1 ACY1 RABGGTB CMTR1 GTPBP8 LPIN1 MAMDC4 FBXW5 CASTOR1 ADI1 NUP155 CDC16 METAP1 SIPA1L3 FGF18 ZNF343 STK25 SYNE1
KXD1 SH2D3A HBS1L WSCD2 ATP2A1 G3BP2 SYTL4 PLPPR1 CLIP4 BEND6 HS6ST1 STT3B TAS2R14 UBAC1 BRD2 ELOVL6 LSP1 DOK1 HYAL3 CREBZF TUBA1C SLC24A1 BTNL9 H6PD HHIPL1
CYP3A5 SLC43A1 RGS2 IRF9 ITGB3BP CCDC78 LPCAT3 PIP4K2B PINX1 HARS2 SLC7A9 HDAC2 PEX19 GLI1 FZD1 VAV3 RNF126 AMIGO2 MOCOS GLUD1 EXOSC9 CD83 BBC3 NARS2 NOC2L
MRPL39 TOM1 AP2A2 JMJD6 LST1 SPG21 ASAH1 NICN1 NOXA1 EEF1D STAG1 TAF2 ZFP91 PRR3 SIPA1L1 ST3GAL5 RAD52 HNRNPH1 FAM187A SYT7 SAMD10 TEDC1 ZNF808 KIAA1586 COL27A1
SPAG8 NAB1 SUSD3 WDR75 PLIN4 ADRM1 ZNF564 PPP1R35 ALG5 PMM1 CT62 WDR13 SLC25A22 ANKRD46 MYO7A CHD3 APAF1 SERP1 C12orf57 HNRNPAB IBA57 SNRNP200 PTK2B PI16 COMTD1
EOGT AFF1 IRF2BPL LLGL2 PTPRH ZNF74 EPHB4 EXD3 MACROH2A1 DHODH SCN8A SPATA1 EVA1B CCNDBP1 OSGIN1 BANF1 SERAC1 SPICE1 MYL6B KLHL21 RAB3IL1 SF3A3 CRKL CDC42BPA ZYG11B
INSIG1 GRAMD1A HAGH PHLDB1 THOC1 UCHL3 GSG1L SHF BMI1 ZNF740 ZBTB37 NEU1 NUDT5 MAP3K10 GCH1 ANKLE2 RBM17 AREG NME3 ALG2 MRM3 VPS36 HCFC1R1 PSMD5 RNF224
FAM133B TSLIG2 THBS3 IFT56 MSL2 TOGARAM1 TRA2B VMAC ZFAND2B CNIH2 MOCS3 SERINC5 FMNL3 DENND4B SNAI1 COL6A1 ELF2 GARNL3 GSAP TLCD1 TBL2 FCHO1 KBTBD3 GCFC2 POLR2I
CFAP99 PTPN6 HIRA TMX2 THADA CTF1 TTC39A ADAMTS10 NOTO RFX4 DMAC2L HARS1 TASOR2 EFHD1 SDK2 BOLA3 TOP1 ZC3H4 RNFT2 NXPH3 MINK1 SF3B2 FKBP5 SACK1D MAP3K2
IGF2 TUBA1B CPEB4 FOXI2 GGT1 TIMM13 TMED1 ZSCAN23 DUSP16 SORBS3 SLC25A4 STX10 ZCCHC2 BCL9L KRTAP10-6 RSAD1 NPPB SAP25 RAF1 ECD SOD1 MRPL49 ZBTB11 ARID3A GLIS2
KLHL31 ADAM33 IGHMBP2 SERPINB8 TEX14 DAB2IP GLMN PGD VTI1B ANKRD13D EBI3 TXNDC12 ARHGAP5 RIN2 AK2 PPP1R10 DNASE1L2 RNF187 FADS3 KCNJ14 INTS14 TNFRSF10A CHD1L GAL3ST4 DNLZ
NUB1 TMSB4Y METTL5 ARL8B FAM227B DUSP9 MEGF6 WNT2B CARS2 ADGRG1 UQCR10 ABHD12 LYPLA2 AKAP8L KIF16B MBD1 PLEC IL40 TAB1 BECN1 KIFC1 TEX10 BRD9 EFHB SPRED3
NTNG2 FTH1 H2BC17 SIX4 AASDH SLC22A4 NRN1 ABCB9 TYW1 PMS2 ATP10D TGS1 B3GNT3 NETO1 FADS1 ILK MYO15A ZKSCAN3 FAAP20 PLCD3 RACK1 GPR155 CUL2 CTRC ZBED5
PIK3R2 GALK1 LARGE2 IDH2 ACVR1 GINS3 SPSB1 FBXO34 GADD45B ABCF3 RBM12B ORC2 ANKRD40 AXL HSPBAP1 SLC29A1 BEGAIN HDAC11 RBSN EHBP1 TTC23 PHLDA1 MARCKSL1 TAP2 MASTL
HNF4G LRRD1 SOCS4 PBLD MRPL54 TYROBP IKZF3 CACNA2D4 ZNF621 GOT1 ACOT1 CAPN10 CTDSP2 MMUT RALGDS BANP CYB5R3 NAP1L1 BRPF1 FXYD6 NAGK NKX2-8 AP2A1 KALRN LPO
PIPOX CNDP2 SPRYD7 CENPT ATP2C2 NOL8 NDUFA12 AHCY GLG1 GLI2 PIM3 AKTIP C3 CDCA4 ATP5F1B MGAT1 ZNF425 EIF5 SMAD3 NAPG ARID4B HFM1 RAB18 DCAF8 SDF2L1
CALD1 PHYHIP GFI1B ACOT13 BIN1 AP3S1 BLOC1S5-TXNDC5 EZH2 PRRT3 HMGN2 TSG101 TMEM272 CA2 RIC1 FHIP1A TUBD1 CACYBP FOXA1 NR6A1 ERICH6 HEMK2 MKRN2 HAUS6 CCDC138 OMA1
MAGOHB ZNF276 TECPR1 ZNF875 ACSF3 SOD2 LDHD GSDMB RPS3A CABIN1 KIFC2 MRPS14 TBC1D15 RNF207 TMEM273 TPM2 KANK4 MTA3 LEMD2 TTC21B CYP2W1 LASP1 TIMP1 GFM1 HNRNPR
LTBP3 PLK4 ZC3H12D XRN2 PTBP1 GTF3C4 CEBPG MED4 BCAR3 PHLDA2 C6orf62 DCTN2 TMEM45A PRSS27 MFN1 DIS3 HK2 ATG7 C2orf81 CNTNAP5 F10 SLC4A1AP SPECC1 RPL28 PSD3
ERCC5 AGPAT3 EVI5 KCTD18 KMT2C MRPL13 SLC29A3 TGFBRAP1 HIBADH CSAD TENT2 WDR54 AFG2B FLYWCH2 SELPLG SH3GLB1 MRPL48 ENTREP3 PTCD1 SEC14L5 CALM1 SNAPC5 TSPAN16 CPAMD8 TINAGL1
MYBPHL RBMX MRPS15 PIBF1 SERPINB1 NAA80 CAMSAP3 ALDH3B1 TROAP COL18A1 PIGP DCUN1D4 IMPACT NT5DC3 ACVR1B COL4A2 KIAA0232 COL2A1 AHI1 UBLCP1 GCAT MAML3 UBE4A TMEM237 DST
DOP1A IFFO1 GNA13 DVL2 PET117 YPEL4 MYO10 BIRC2 SPA17 ANKRD50 TRAK1 SLC22A12 MAPK11 ITGB4 NXF1 MRPS6 CUL9 GPATCH2 ERAL1 R3HDML ZNF136 CDK18 MTUS1 ASAP2 CDKL3
LONP1 MAU2 CYBC1 B2M SNX21 LAMP1 RABGGTA MRPL58 AKT1S1 CRYZL1 INPP5K PEX39 SH2D3C ERI2 G6PC3 SAE1 CASTOR3P HUNK WDFY2 EML2 IL21R CHST12 IL17D P2RX6 MBD3
ZNF451 FGF17 SNRPA OBSL1 CCDC77 XPO6 NAV1 PXN KDM5A PPP2R5A PHKG1 AAAS RIPOR3 CCDC124 ASB1 KCTD2 C3orf22 PRELID3A SLC4A11 NDUFAF3 PAFAH1B1 C6orf52 FCSK ING5 CELSR2
ANLN MAX BCL2L2 COLGALT1 NTHL1 SRP72 CAND2 NASP KIF27 TOMM40 NRG1 RBM43 RPL36 NFIC KIAA1958 PEAR1 DDX5 CCDC150 UGP2 TMEM248 CIRBP NT5C1A TSLIG3B CANT1 VWCE
ROPN1L ANXA11 NUP85 ACOT11 POLR1F TMEFF2 HERC3 LDAF1 MRPL9 ATP6AP1 ZNF385B RTBDN MIF4GD RRBP1 MAPT EBNA1BP2 MYO18B TIPARP NEURL2 BZW2 RPL29 TRIP12 PPP1CC SLC35E3 PDE8A
TIGD7 NAA38 PPME1 YKT6 SLC33A2 GDPD4 ERG28 ZSCAN25 S100A13 PRR22 ERMARD NOL10 FBF1 PLEKHG5 ANTXRL STAU2 SHANK2 BUD13 DZIP3 ARPC4-TTLL3 KCNJ4 CARMIL2 SLC35F2 POFUT1 CFAP96
HPCA HES2 DSTN RAB26 ZSCAN26 MTG1 RPL11 KCNT1 ZKSCAN2 SLC49A3 ASAP3 PBK DHX36 MAD2L1BP PCMT1 ABCB1 MRPS26 TRAM1 TRIM15 DCAF17 NOL11 SCG3 ANKRD24 PIGT TRIM28
BET1 PDS5A ZNF706 GSN AIDA CITED1 NCEH1 MIA2 TMEM60 HAGHL DISC1 AADAT PIP5K1C ADCY1 PDGFB NAB2 HDAC9 VGF DLC1 INTS9 PLEKHM1 PSAPL1 ETV4 ROCK2 ATP8B3
PLOD2 C2orf92 GGA1 RTN2 HNRNPF EPS8 SCAF8 CFAP410 MOK DHX37 BCL2L11 ARRDC2 STAR CCDC43 ANKRD17 CHKB SEC61A1 SEC14L1 NHERF1 GORASP2 RAB40C CYB561 NLRX1 CD2AP FITM2
SAP30 TAF6L CUL3 WDR6 TNIP1 SNAPC3 CD109 RPL39L ZKSCAN8 SDHAF3 QSOX1 EIF4A1 RCC1 GTPBP1 INTS6 S1PR1 ZNF579 SBF1 ANGPTL4 SRFBP1 TMEM18 MTG2 CA13 CDK10 STK4
FAM184B AP2S1 SPIRE2 TXNRD1 FAXDC2 LAMB2 MEGF8 GLCE PALM TANK DOCK2 SYNGAP1 CITED2 ARG2 APRT RPL31 STX16 ZNF572 CSF3R AKIP1 TNFRSF10B TAF9 NCKAP1L SYNJ1 HMBS
STRADA TAF15 C2CD5 SGSM2 GLB1 APPBP2 NATD1 CDC42SE1 TRIM16L LCN8 THRA ECH1 C19orf38 SMAD7 CMTM8 ZBED4 GUK1 SMTN ARHGAP23 ZNF57 OSM PTPRCAP DPPA2 ARMC5 NCOA7
ANO10 ORMDL3 THAP2 PNPLA6 KDM1B CACNA1H SCNN1G FAM114A2 GORAB UBE2E3 SAAL1 ZBED8L CLASRP C22orf39 FAN1 MITD1 WDR91 COX20 CFAP74 CTDSPL2 RIN3 CCT7 ADAMTS6 SMU1 GPC2
RHOT1 SAPCD1 HTR5A ZNF573 ALDH1A2 SYNCRIP SCARB1 TRAPPC1 OAZ3 LGALS12 MDN1 C3orf38 CNNM2 NUP214 PLA2G15 PDIA4 SLC35A2 ABCC3 ERCC1 TCEA2 NUP98 BRF2 ARPC4 ZBTB35 PLEKHA4
DBR1 H2BC11 SPSB2 STK10 SMARCAL1 CCDC186 LITAF C11orf68 UNC13B RANBP9 C14orf93 SZRD1 CLUL1 PRKCH PEX2 TUBB FOXN3 NUP210 RPL24 ASF1A LSM8 ABCG1 ZNF33A PATZ1 PIDD1
CACNG2 FOSL2 SVIL NOC3L GSTP1 TDP1 VAMP4 KAT2B NCOA2 SMARCA4 TUSC3 SCNN1A ZNF771 OTULINL GDF1 TTYH3 CXXC4 BCL7B RAB40B PDS5B PGLS AK1 TXN SLC39A11 PKP4
EPS8L2 PRDM4 KCNK5 ICAM5 FYN CRYBG1 VRTN SNX12 IARS1 IMPA2 UQCRC2 HMG20A BRF1 PDLIM1 BMP4 WDSUB1 TEX261 CCDC169 DOHH RAP2A NGDN ATAD5 LGALS1 NOVA1 SYNPO2L
ZNF581 LIPT1 HMGCL PCGF1 IL13RA1 IREB2 UQCRQ UBE2F-SCLY MEGF9 CBFA2T3 MXRA8 CUX1 SLCO5A1 ADAM17 FANK1 RAB27A MRPS27 ZNF700 NSMF ZNF446 RNF43 DOK4 AMZ1 DNAAF3 RRP1
SP3 STIP1 TMEM167B SACM1L SYMPK SOX6 RUFY4 PROB1 IDH1 KRT8 KIZ MFAP3L PDCD2 LETM1 DPH7 ZNF84 ZNF784 OCEL1 MFSD2A MKRN1 NFIL3 EHD2 GNAI2 ZNF786 FKTN
PYGM ZFHX2 LETMD1 FCHSD1 SBF2 TUBB2A DEGS1 SPHK1 ATF7-NPFF TMEM268 MYL6 TLE1 SKP1 RPS12 ADAT2 HPS1 HACD3 NUF2 ELMO1 HLA-DMA NECAP2 CNTNAP2 CDC34 C12orf76 KIF19
STMN1 CLIC4 CHP1 PLA1A SPTSSB MED1 OLFM1 RESF1 ZRSR2 TMEM200A GET4 KDSR TXNDC15 PRDM9 NECAB3 OTUD7B NUDT14 SPG11 PODXL2 ZSCAN21 LRRC8B TENM3 APBB3 PAIP1 LIMK1
TCF7L1 PROCR DCPH1 KCNS1 EIF2A TIMMDC1 TADA1 TBCB SETD6 ATP7A VOPP1 ADAP2 B3GALNT2 CLP1 TCAF1 CTDSP1 SKA1 ABCD3 NUTF2 TMEM52 E2F6 MADD GNAI1 TCF19 RIMOC1
RNF11 BNIP1 LRCH4 WDR41 CHRNA3 VPS72 IMMP1L CYREN SLC67A1-AS DHPS BACH2 STX6 IL27RA ARTN PPM1M MBTD1 DTYMK TRIM36 FBLL1 PRCP RPS6KA5 FAAP100 HMG20B ZNF331 HAUS4
RSAD2 PUS7 TMEM62 FOXO1 FAM53C TESC PRICKLE1 EEFSEC IPPK MYCBP NIBAN2 TFR2 MND1 STAG3 TRIB3 SMARCD3 B4GAT1 RPL32 AFF4 CYB561D1 SLC17A5 CTBP2 FDXACB1 NEMP1 SULT6B1
L3MBTL1 EDC4 MTF2 SSH3 IQGAP2 CCDC71 ZDHHC5 EMC1 BCL2L12 ANXA2R ZNF644 GCN1 CASKIN2 SNX22 FBXL13 NUDT18 EML3 STEAP1B AP2M1 ZNF398 GSTCD KLKB1 TARDBP STARD3 AGPAT5
PCBD2 ABCB6 TFEB RNF144B RPS19BP1 SDF2 SLC44A1 CUL1 TLN2 PAIP2 SH3KBP1 ABHD15 AMOTL1 ATXN7L1 RBM20 DPF1 ZBED8 RAD17 SLC4A8 ABLIM3 GPSM2 ANG RPL36A YWHAB MCTS1
SLC39A4 THSD4 GCA HDDC2 IST1 FRS2 GNE NDUFC2-KCTD14 PIP5K1B SNAI3 FBXW7 YWHAH GEMIN6 MCOLN1 CPN2 BPHL CLOCK PTGES2 UROD DYNC1LI1 SNX30 FMO5 GCNT3 LTF PPIL6
LGR6 MRPL38 LHFPL2 CFDP1 SAMD4B EIF5B ERAP1 RPS27L NAT14 S100A2 USP22 CACTIN ING1 AGO1 PITPNA TOP3B NIPBL PPIA TRPT1 SNRNP35 FHIP2B FBXO4 KLF11 FER NPLOC4
HMGB1 SLC25A20 HEXIM2 WIPF2 CARHSP1 POFUT4 PLS1 CCNC MYC TRUB2 MT2A ETFDH EIPR1 SLC19A2 SFT2D3 CTNND1 TFIP11 SGPP1 MCF2L ATP11C ELK4 ARSI CLASP2 BRWD1 TMCC3
ITPRIPL2 RNF138 AP3S2 TNFRSF1A COQ8A NPB NAGPA ATP5MJ CEP170 MSMO1 PAX6 L3MBTL3 NXN SAXO1 EMX2 HMGN1 KIF20B IGFBP2 HMCN2 ANKDD1B SIRT1 ARRDC3 ZNF799 DHX30 SCRIB
CSTF3 SLC5A3 SEMA3B APBB1IP NCAPG2 ZNF608 MARCHF8 NDRG2 OXSR1 RINL SUZ12 SLC39A3 CBLN3 GATA5 PSMD3 PSME3 PRKCSH PHF19 GLIS3 TMEM167A KANTR RING1 SLC43A2 SULT1A1 VHL
AP3M1 SLC7A6 PIGW PPP1R14B ZDHHC24 GORASP1 ERBB4 LINGO1 MMADHC CBFB CDC25B RASL11A PLPP6 LCTL ZBTB21 RGL2 TSC22D2 SEMA3C SCUBE1 CRHR1 SH3GLB2 FMR1 CKLF RRM2B SCNN1D
PFKFB3 DIABLO INO80C QKI SERPINB6 ATF4 POLD1 SUPT6H FERMT3 CLDN6 RPLP1 NSL1 THRAP3 RPH3A NOAZFP SAR1B SND1 SUPT16H CAP1 DLGAP4 MFSD12 IDUA MYO19 LYRM9 ST6GALNAC2
CLK3 GNAQ PRICKLE4 HPS4 RASL10A MARK2 FOXJ3 TPD52L1 AHSA2P PXYLP1 C1QTNF6 COA7 GATA2 ZNF610 PSORS1C1 OSBPL8 CCNL2 GNAL YWHAZ NECTIN2 CHRD POU2F2 INO80B BOLL ZNF491
FILIP1L CCNL1 TNFRSF25 MACROD1 UBR1 MYO15B SGF29 WDR11 METTL2A PMPCA PRKD2 DHX16 ADGRE2 IFNGR1 COASY TTC21A SRSF6 FAM76A ARAF PLEKHN1 RSBN1L UQCC2 JAK2 DENND2A RRM2
RGL4 PRADC1 LOXL4 GIPR OPRL1 TMEM44 KLHDC9 CREBL2 CCDC83 CFAP97 ABR SLC6A4 MED20 CRADD ABCC1 STEAP1 PIWIL4 NBEAL2 AQP3 ADAM15 DENND2B ZFC3H1 ORC1 MOSPD2 CLCN3
DNMT3B ZMPSTE24 CEP120 YTHDC1 CDC42EP2 HAUS7 CCDC59 FBXO31 CLCN7 EIF3B ARF3 FOXO6 LSM5 SLC19A1 HPS5 LONRF3 CHPT1 FBXO8 FLT3LG GSTM2 CDH16 CD274 KCNG4 MX1 SAT1
BACE1 SLC39A10 MASP2 MUTYH NET1 TMEM170A ETV1 AIFM3 INTS1 CRACD SMC2 GUSB TDRKH RLBP1 ASIC1 RBM18 IFT54 DUSP6 CENPQ SCAMP5 ADAT3 NBEAL1 AVL9 NUSAP1 SUMF2
MROH1 MRPL3 TOR4A RGS5 KLHL20 LILRB3 HDGFL2 TRAIP CPT1C ALDOC RNASEH2A BUB1B DPEP1 TLK2 HMGXB3 H3C1 ZMYND19 ST6GALNAC6 CEP131 SULT2B1 CMPK2 IPO4 ACTN3 SEC62 CROCC
GNA11 QNG1 TAF11 FOXA3 IMPDH2 PPM1G VAT1 CTSD USP38 CFB GPR137 PRPF31 RAD51D CDK5RAP2 CCNB1 CRAT SRSF3 UBE2H KRABD3 ZNF77 ZCWPW1 ADPRS DTX4 TOR1AIP2 SBDS
MTHFD1L ABRAXAS1 HIF1AN LYL1 DDB1 SKIC2 FUBP3 EEIG2 KLC4 MFNG SEMA7A GZMM FBXL18 GMNN TMEM139 PRKAB2 LYNX1 ACTB DPM2 RGS9 NFKB1 CCDC14 MEPCE SETDB1 PSMC1
NEMP2 NR1H2 POLR3A RAD1 ERN2 DERL3 FAM222A UNC13D NMU WDR87 TRIM24 PARP2 BBS10 ESRRA TK2 ACYP2 GAMT SLC25A37 SMAD2 ZNF584 ATG4D CEP63 ITGA2B TMCO1 ZSWIM8
PCSK4 PABPC1L TMEM105 RPL5 LANCL1 U2AF2 GTF3C3 ING2 HIPK3 NSMCE1 XRCC5 TIMM10B AXIN1 LHX6 DDX39B CHID1 CARD10 MPST CDT1 TBX6 ZNF274 RIPK2 TBC1D14 LCA5L EXOC3L1
MXRA7 DNAI4 PMM2 ABLIM1 COLEC10 METTL25 MAPK14 POLR3K CAPN2 SPATA6L SPAST KSR1 INCA1 PTPRU KMT5B RRAGA KNOP1 MRGPRF METTL23 HS3ST3A1 EXOC1 COLQ RFC4 GNB2 UNC79
LIN52 LYPD2 BTBD1 FAM204A THUMPD3 FAH POC1A COPS7A COPZ1 MFGE8 IL5RA FERRY3 STAM2 KHDRBS1 RAD51C SHISA5 SPATA13 ZFP37 MBIP AURKA CTNNB1 SPATA32 UBC TRIM69 H2BC21
TSFM TCOF1 KIF3A ATP6V0D1 RNF145 RASGRP2 BMS1 CDK13 ZNF668 DYNC2LI1 BOD1 PNKP NTNG1 TMEM183A ZKSCAN5 SLC66A1 CNBP TMEM33 PCBP2 RBBP8 ZCWPW2 CD164L2 YBEY SOWAHC RPGRIP1
CFAP73 CUTC CDK5 C12orf60 DUSP8 GNPDA2 SECTM1 BRK1 PRPF38A ZNF280B CNTN2 TSSC4 RPL13A TOB1 SPDEF ZNF592 UTP4 TMEM200B ATP6V0A2 ANAPC5 CAPZB PTEN DAZAP1 FRG1 IL11RA
GLCCI1 SOX7 BPIFB4 ZBTB12 GGACT LMF1 PSCA NMT2 ABAT PPP3CC RHOG SLC35B3 PEX12 ATXN7L3 MNAT1 CCDC90B AKT2 ZDHHC8 WFDC5 DUS1L SHD AFMID YBX1 MPHOSPH9 KMT5A
PIGB MED12L KCNB1 ITPK1 COQ5 WIZ ICAM1 HM13 PPP1R18 FBXO25 AKR7A2 EIF4G2 EIF4EBP3 SHFL ANXA4 RBM27 FASTKD5 COX15 VIL1 ROCK1 OSBPL3 MX2 TAF6 CDK3 RPN1
ZNF846 ARMC1 TRIM59 DIPK1B CYP4F2 H2AC11 ACY3 RNF220 PDE12 ATG3 USPL1 SGCB ALDH6A1 MBTPS2 NFE2L2 MFF TPK1 HERC5 EIF3E HIF1A TMEM161A SNRPB TRAPPC13 SESN2 SEC23B
SGSM1 EEF1A1 MROH6 STXBP1 CTC1 MARCHF2 ATMIN SLC39A7 NSD3 CAMTA2 DERPC CAPN13 PRMT3 BCAS4 MTHFS BTN2A2 RPS7 UNC5B UCKL1 PLK3 KATNIP CPNE7 RAPGEF1 TRMT1 GCGR
ICMT CDK4 ENDOV TES MAP4K4 INO80 EAPP ASH2L BORCS8 MTX1 MED18 SLX4 ARHGEF2 GMEB2 CDKN2AIP EXD1 ANKMY2 GOLGA3 TMEM43 TRAPPC10 UBE2D3 SLC45A4 MUS81 SLFN5 SMARCD1
VARS2 DTD1 PDE11A MRPL30 GHDC LAMA2 PWWP3A MTERF4 ARHGAP27 USP18 ENPP7 MRPL1 PGAP1 SELENOH BRICD5 PTP4A2 SNX16 ZCCHC4 PHLDB3 MARCHF6 FKBP2 KIF13A ARID1B H2AC7 SREBF2
BCORL1 ATG101 FTCDNL1 PARP9 OSGEPL1 UBE4B MYO18A SNRNP70 CUEDC2 FBXO5 DHX32 ADIPOR1 CENPB IL34 NSMCE4A ELF3 ARHGEF3 POLM TNIK ZNF91 TMEM50B PPP1R13L AKAP8 SPOCK2 CYB5A
EIF2AK4 CEP44 PTBP3 SMG5 PAQR7 NUMA1 CTRB1 KCNK7 TSEN54 LAMTOR5 ZNF93 LGALS3BP FOXP4 MTCL2 CENPE SH2D5 EIF4H WDR33 ITM2B VPS37D TRAF6 HMX3 URM1 MPDU1 ODC1
NPC2 PDE4D ATXN2L THAP5 VPS28 GDF7 SUCLG1 PEX14 SOBP ERP29 REV1 WASL WNT7B AMOTL2 PGPEP1 MAPKBP1 SGMS1 HEATR4 CASR PKD1L2 MYO1F ADK MARCHF7 KBTBD7 ACSL6
HIPK1 ZNF250 IRAG1 SLC29A2 DDX47 HSP90AB1 MTERF3 TSPO ATF3 SKIDA1 SACK1G C17orf75 CCN2 ZNF655 WHRN BCAM CLIC1 KATNBL1 MAST1 ZNF514 ECE1 PEX3 CEP95 CENPW UPRT
KRTCAP2 ZMAT5 BAG4 BROX NEK6 IFT122 RPS17 ARHGEF12 PECAM1 HERPUD1 TOP2A INO80B-WBP1 SLC25A13 ALDH18A1 SMCHD1 PIGL KCNG3 MPP3 ASB3 AZIN1 LAPTM5 RERE ZNF3 NOXO1 NME1
XYLB HSPE1 ZNF639 LBR RPGR ARHGAP45 DBN1 BIRC3 MBNL1 KLHDC8B TMEM68 ZBTB32 ATN1 TRAPPC9 N4BP2L1 PARP12 UBE2E1 FBXW9 PDP2 FBXO24 ACIN1 RCSD1 HJV CSRP1 PIANP
PDE7A DMAP1 NIF3L1 MTA1 COMMD9 TFRC EHBP1L1 KHK STMP1 CSGALNACT2 C3orf70 MAL2 GGN SNN C18orf32 ESPN SERTAD2 SPAG1 ZC3H10 H2AC12 SIKE1 TNRC6C DNAI1 SYTL1 AOPEP
ST3GAL3 RTN4R CDIP1 DOK6 C4orf33 DNAJC11 S100P NEK3 SPPL3 PTGES3L RASGRF1 MARK4 SNED1 GNAI3 MRPS21 TMEM87B SPACA9 TP53I3 LDLR GARIN5A FHL2 EMC7 MXI1 CATSPERG TMEM263
DUSP10 MC1R SPOCD1 TNPO1 DNAJC4 CAPN1 RSRC1 DMXL1 ATXN2 NGLY1 INAFM1 WDR47 SNRK SPR UBAP1 CCNP EXOC3 MTERF1 HDAC5 GPRIN1 STIM1 C2CD3 PCID2 CHGB VRK3
NNMT PSMD1 PFKFB4 KIF2A CEP135 CD276 SPOP YME1L1 TRIP10 CACNA1A GPATCH3 EMID1 CUEDC1 GET3 DMC1 GAR1 AIG1 POP1 FCGRT CCL26 TINF2 SLC25A16 ZACN GMFG ESPL1
PLD3 ART5 ATL2 PHYH VPS37C SLIRP-OT1 SNPH MDM4 CTSC CASP9 STC1 PKIG C20orf204 NRDE2 RUNDC1 H2AC6 ECT2 CCNF IQCE SKIL APOLD1 CENPU PTGES3 DHRS2 EMC10
STPG1 TIGD2 PLCD1 MTHFD1 RPL22L1 H2BC15 COL20A1
